# muscle of the reproductive system

Organism: Caenorhabditis elegans
Source: Alliance of Genome Resources curated wild-type expression

Genes expressed here (3):
- pck-2 (Phosphoenolpyruvate carboxykinase): (Nematoda Life Stage, expression assay) PMID:32240955
- unc-62 (Homeobox protein unc-62): (Nematoda Life Stage, in situ reporter) PMID:23586691
- cki-1 (Cyclin-dependent kinase inhibitor 1): (Nematoda Life Stage, in situ reporter) PMID:9716524

Further genes annotated to more specific terms (277):
twk-1, unc-73, sra-14, ntfc-1, acs-4, kin-10, vps-32.1, nlg-1, inx-8, cdk-11.2, unc-60, plx-2, smf-2, mir-85, F53E4.1, frl-1, perm-5, tps-1, casy-1, slc-5A12, vsra-1, dhs-21, tmed-4, sca-1, paqr-2,
unc-44, raga-1, rcan-1, plc-3, bcl-7, itr-1, mdt-15, srpa-68, unc-63, syf-3, apx-1, T10B11.6, rhr-1, gsr-1, C32F10.8, lhpp-1, sams-5, mir-786, gsa-1, copd-1, smp-1, mir-71, snb-1, mrps-23, cdc-25.2,
utx-1, pad-2, phaf-1, plx-1, idhb-1, daf-2, abts-2, alg-2, ser-2, wdr-5.1, octr-1, ced-5, rps-29, mett-10, F53E10.1, sir-2.2, stim-1, unc-120, unc-108, ceh-32, pas-5, tag-123, sdhb-1, ceh-18, cln-3.1,
inx-10, mig-38, hpk-1, egl-5, nrde-3, spp-10, let-502, lsm-6, hpo-8, lin-12, gop-1, fli-1, cpl-1, bar-1, ant-1.1, cav-2, R12E2.13, trak-1, ehbp-1, div-1, pfn-1, evl-20, cacn-1, etr-1, mct-6,
smo-1, swm-1, lst-4, adss-1, C05D11.5, paqr-1, nfm-1, tdc-1, shl-1, sorb-1, mir-240, alg-1, spc-1, cdk-11.1, wrt-5, F35D11.3, let-60, mir-246, ari-1.1, dgn-1, idh-1, rps-4, sel-9, lim-9, cfim-2,
mfb-1, nssp-84, lev-11, inx-9, amph-1, W09C5.1, twk-6, hmgr-1, adah-1, tomm-40, aak-2, aass-1, ncr-1, rin-1, par-3, vav-1, kin-19, ost-1, tni-1, aat-1, aakg-5, spot-1, eif-6, catp-7, unc-45,
nte-1, pod-2, pxf-1, ddo-3, mlp-1, rab-14, yap-1, ced-1, arf-1, rnf-121, vps-18, fasn-1, unc-53, daf-16, mai-2, ten-1, sec-5, snx-1, rund-1, nra-4, cwn-1, sex-1, unc-43, tbh-1, snap-29,
pat-10, slc-25A18.1, catp-6, W08F4.3, unc-87, F25H8.16, T10F2.2, smgl-1, F37H8.5, oga-1, srbc-58, xnp-1, R11F4.1, famk-1, tsp-17, dao-5, siah-1, C23H4.6, acs-1, rmd-1, glb-12, ins-23, goa-1, inx-14, tbc-2,
hda-2, cdc-73, ergo-1, mab-10, K12H6.12, zipt-17, mir-53, rab-1, M60.6, iglr-2, lim-7, bcat-1, unc-68, ldb-1, egl-8, rab-10, rpl-34, pals-26, tra-1, egrh-1, fkh-6, ppk-1, inx-22, zfp-2, orai-1,
ceh-13, lin-4, lin-39, vpr-1, paqr-3, mstr-1, dyn-1, unc-27, nstp-4, pdhb-1, F33H2.3, wdr-23, unc-38, lim-8, cex-1, folt-1, ace-1, F43B10.1, sago-1, mtm-1, dhhc-4, ncr-2, scav-3, tceb-3, gpa-7,
nmr-1, somi-1, let-7, ntl-2.1, F23F1.5, rpt-5, arg-1, cwc-15, dig-1, inx-5, glb-3, ubq-2, cle-1, shc-1, ufm-1, rege-1, R12C12.6, vab-1, vps-37, dnj-27, pitr-1, ncs-4, rsp-8, sahd-1, tni-3,
pezo-1, fln-1

Identifier: WBbt:0005786
Parent terms: is a muscle cell; part of reproductive system
Child terms with annotated genes: diagonal muscle (32); gonadal sheath cell (250); longitudinal male muscle (11)
